Compound: Kinome_1756
Species: Homo sapiens
Database: DSigDB
Evidence: kinase inhibitor profiling, Roche panel

Targets (1):
- PRKCD (protein kinase C delta): Ki 7.94328 nM
